GO term: termination of RNA polymerase II transcription, poly(A)-coupled
Species: Rattus norvegicus
Database: Gene Ontology annotations
Description: An RNA polymerase II transcription termination process in which cleavage and polyadenylylation of the mRNA 3' end are coupled to transcription termination.
Identifier: GO:0030846
Parent terms: is a termination of RNA polymerase II transcription
Aspect: biological process
Evidence codes: IBA biological aspect of ancestor

Genes annotated directly (2):
- Pcf11 (PCF11 cleavage and polyadenylation factor subunit): involved in, IBA
- Scaf8 (SR-related CTD-associated factor 8): involved in, IBA
